# FMN biosynthetic process

Organism: Xenopus laevis
Source: Gene Ontology annotations
Aspect: biological process
Evidence codes: IEA electronic annotation

The chemical reactions and pathways resulting in the formation of FMN, the oxidized form of flavin mononucleotide (riboflavin 5'-(dihydrogen phosphate)), which acts as a coenzyme for a number of oxidative enzymes including NADH dehydrogenase.

Genes annotated directly (2):
- rfk.L (riboflavin kinase L homeolog): acts upstream of or within, IEA
- rfk.S (riboflavin kinase S homeolog): acts upstream of or within, IEA

Identifier: GO:0009398
Synonyms: FMN anabolism; FMN biosynthesis; FMN formation; FMN synthesis
Parent terms: is a ribonucleoside monophosphate biosynthetic process; is a ribonucleotide biosynthetic process; is a flavin-containing compound biosynthetic process; is a FMN metabolic process
